TE9
Homo sapiens, Harmonizome dataset CCLE Cell Line Gene CNV Profiles

A immortal human esophagus-derived cell line cell that has the characteristics: Human esophageal squamous cell carcinoma (poorly differentiated) cell line. Not transplantable to nude mouse. TKG0260 (Deposited from Tohoku Univ.). (Cell Line Ontology, CLO_0051379)

Set type: cell line
Association: gene-cell line associations by copy number variation of gene across cell lines
Measurement: copy number variation by microarray

High copy number (620):
ZFAT, CSRNP2, ZNF718, TENM3, ZNF595, IFT57, CD47, CDH11, TERB1, TG, SLA, TRIML2, TRIML1, IGBP1, FGF2, NUDT6, LINC00922, TK2, BEAN1, LINC00920, CDH5, DYNC1LI2, PASD1, CREM, CUL2,
LOC339975, ZFP42, PRDM5, TNIP3, MYOZ2, SYNPO2, LINC01091, TRAM1L1, PGRMC2, ABHD18, LARP1B, CMTM1, CKLF, CKLF-CMTM1, CMTM3, CMTM2, SNORA24, SNHG8, CMTM4, PRSS12, INTU, METTL14, CEP170P1, FAT4, MIR2054,
SEC24D, MIR3945, LOC731424, ACSL1, LOC728175, SLED1, HELT, LINC01093, SPRY1, SLC25A4, CFAP97, CYP2W1, COX19, NDNF, LINC01061, ARLN, MAD2L1, USP53, FABP2, CENPU, CASP3, MIR1973, TKTL2, NPY5R, NPY1R,
TMA16, LOC645513, DUX4L7, PABPC4L, STOX2, MGC45800, MIR1305, GPHN, MFSD8, FADD, IRS1, PCDH18, ANKRD11, JADE1, IRF2, NAF1, ANP32CP, PDE5A, ST3GAL1, SMIM43, ANXA5, PP12613, CCNA2, EXOSC9, BBS7,
TRPC3, SNX25, LINC02900, UGT8, MIR577, NDST4, CDKN2AIP, LOC389247, ING2, RWDD4, CLDN22, CLDN24, TRAPPC11, ANO1, CIBAR1P2, WWC2-AS2, FRG1, WWC2, DCTD, MIR548K, CCN4, NDRG1, ENPP6, CD48, NDST3,
SLC7A11, LINC00499, SHANK2, ETDB, RTL8A, SMIM10L2B, HSP90AA4P, ZNF506, CT55, GJD3, FRG2, CTTN, PPFIA1, LINC00616, QRFPR, MARCHF1, SLC7A11-AS1, TOP2A, SCLT1, RAB33B, SETD7, MGST2, AFG2A, FREM2, PROSER1,
STOML3, TNS4, LRATD2, MGARP, NDUFC1, NAA15, RFXAP, CCNA1, SERTM1, IGFBP4, RARA, SMAD9, GNAO1-AS1, LOC283856, ZAR1L, N4BP2L1, MICOS10P1, N4BP2L2-IT2, N4BP2L2, MAB21L1, LINC00457, SOHLH2, SPART-AS1, ELF2, SPART,
DCLK1, MIR3935, BRCA2, CPNE2, CETP, NLRC5, HERPUD1, SLC12A3, RFC3, NBEA, PDS5B, CCDC102A, POLR2C, COQ9, DOK4, CIAPIN1, CCL17, CCL22, CX3CL1, CES5A, ARHGAP24, ADGRG5, KIFC3, MT1H, MT1G,
MT1IP, MT1X, MT1B, MT1F, MIR138-2, MT4, MT3, MT1L, MT1M, MT1E, OGFOD1, MT1JP, MT1A, AMFR, BBS2, MT1DP, NUDT21, MT2A, NUP93, LINC00423, KL, STARD13-AS, RNU6-76P, LINC01060, MAML3,
PSME3IP1, FSTL5, RSPRY1, ARL2BP, CIP2A, NECTIN3-AS1, NECTIN3, GJD2, KATNB1, DPH6-DT, MIR4510, DRC7, SPMIP8, CFAP20, CFAP263, ZNF319, USB1, MMP15, IRX3, CNGB1, CCNY, GNAO1, APOOP5, SNORA50A, SNORA46,
GINS3, NDRG4, SETD6, SLC38A7, ADGRG1, ADGRG3, HHLA2, RNU6-78P, ZBTB20, RXFP2, MYH15, GOT2, RETNLB, PCAT1, TRAT1, MIR1208, PLLP, CCDC169-SOHLH2, CCDC169, IRX6, MMP2, CASC16, LPCAT2, CAPNS2, PRSS54,
CSNK2A2, LOC643802, DZIP3, AKTIP, SALL1, LINC01205, DPPA4, CNOT1, IRX5, CRNDE, CNEP1R1, HEATR3, GUCA1C, MIR3942, CYLD, NOD2, SNX20, ANP32AP1, ZNF770, AQR, RPGRIP1L, ACTC1, SHISA2, RNF6, CDK8,
TOX3, SLC6A2, CES1P2, LINC00919, LINC02911, CDH8, CBLN1, C16orf78, LINC00488, C3orf85, DPPA2, SHCBP1, SLC46A3, STARD13, NKD1, DPY19L1P1, GPR12, WASF3, PRIMPOL, FTO, MIR4796, GOLGA8B, NETO2, MTIF3, GTF3A,
DNAJA2, GSX1, POLR1D, LNX2, GTPBP8, FRYL, LOC729966, IQCN, MIR3188, JUND, TENT4B, POMP, SLC7A1, MIR1207, NUP58, RASL11A, N4BP1, SNORA27, SNORD102, RPL21, MTUS2-AS1, MIR4446, SIDT1, SPICE1, CFAP44-AS1,
CFAP44, RMP64, HDIP1, ZNF423, MIR548W, ADCY7, BRD7, VPS35, ORC6, MYLK3, GPT2, CDX2, LSM4, UBL3, ABCC12, MEDAG, TEX26-AS1, LINC00398, PAN3-AS1, PAN3, URAD, FLT1, B3GLCT, ABCC11, MIR1206,
PDX1, PLCXD2, USP12, ZBED2, CHD9, CD96, LINC02915, MIR567, C3orf52, GCSAM, DRD3, ZNF80, QTRT2, TAGLN3, ABHD10, TMPRSS7, MIR3189, NAA50, USF3, HSPH1, SLC9C1, LONP2, SIAH1, LOC100507577, PHLDB2,
CD200R1L, CD200R1, LINC00544, LINC00297, JMJD7, KATNAL1, JMJD7-PLA2G4B, PLA2G4B, SLC35A5, DPH6, ATP6V1A, TSLIG3B, RASGRP1, LINC02694, SPRED1, KLF12, LINC00426, ATP5F1EP2, BTLA, FRY, GDF15, CD200, ITFG1, LINC00861, MIR568,
ZDHHC23, BOC, HMGB1, CCDC191, TIGIT, USPL1, CCDC80, MTUS2, MIR1205, EHD4, BBS12, IL21, CETN4P, IL2, BLTP1, ADAD1, MIR4310, MAPKBP1, ATG3, PLA2G4D, PLA2G4E, FGF3, FGF4, MRPL42P5, ZBTB20-AS1,
ANKRD26P1, RPUSD2, KNSTRN, DISP2, PHGR1, GPR176, ITPKA, MORC1, GRAMD1C, FLT3, CCDC9B, ANKRD63, SRP14, EIF2AK4, PGPEP1, ALOX5AP, LTK, TYRO3, MIR626, MGA, ATP8A2, SPTBN5, IVD, TMCO5A, CHST14,
BAHD1, MIR3680-1, MIR3680-2, MIR627, TMEM87A, KAZN, RTF1, OIP5, OIP5-AS1, CHP1, NDUFAF1, NUSAP1, PAK6, PAK6-AS1, BUB1B, PLCB2, BMF, EXD1, MIR211, MTMR10, FAN1, RPAP1, KLF13, KATNBL1, LOC283710,
TEX26, HAUS2, LRRC57, CASC8, TRPM1, GANC, CAPN3, CDAN1, THBS1, UBR1, TTBK2, VPS39, KLF5, PLA2G4F, SRP14-DT, EMC7, PGBD4, MYEOV, AVEN, CHRM5, HERC2P10, LPCAT4, NUTM1, NOP10, EMC4,
SLC12A6, SNAP23, ZNF106, POU5F1B, OTUD7A, STARD9, LCMT2, TGM7, ZSCAN29, MAPDA, EPB42, TGM5, TMEM62, CCNDBP1, GOLGA6L7, CSNK1A1P1, TMCO5B, TUBGCP4, NSMCE3, LOC100289656, CCND1, FGF19, LTO1, PDCD6IPP2, CCDC32,
FSIP1, WHAMMP2, BLOC1S6, KNL1, ELL3, GREM1, RAD51-AS1, C15orf62, RMDN3, GCHFR, DNAJC17, ZFYVE19, LOC145845, NKAIN2, TP53BP1, SERINC4, MFAP1, SERF2-C15ORF63, MIR1282, HYPK, SERF2, COXFA4L3, MIR147B, SLC30A4, HMGN2P46,
EIF3J, EIF3J-DT, PVT1, DUOX1, DUOXA2, DUOXA1, CTDSPL2, SHF, PDIA3, RAD51, MEIS2, PPP1R14D, MAP1A, TJP1, ENTREP2, PIN4P1, WDR76, SLC28A2, GOLM2, PATL2, B2M, DHRS4L2, AFG2B, GATM, LINC00221,
SPG11, CATSPER2P1, TERB2, SCG5, CDIN1, APBA2, RHOV, RABL2B, LAMP5, INO80, AP1G2, JPH4, DHRS4-AS1, DLL4, SQOR, DHRS2, TRIM69, FMN1, SPINT1, FRMD5

Low copy number (977):
CHIA, EXOC4, SLIT2, LRGUK, ZNF292, SREK1IP1, SHISAL2B, GAPT, PLK2, TCAF2, SWT1, LOC100190940, PENK, EPB41L4B, PELO, ISL1, LOC642366, CALM3, USP15, DIMT1, CADPS2, GOLGA4, CHIAP2, RGS7BP, ESM1,
GZMA, HSPB3, GZMK, DHX29, MTREX, IL31RA, MIR449B, MIR449A, IL6ST, MIR581, GPX8, MCIDAS, MIR449C, CDC20B, CCNO, MIR5687, DDX4, ANKRD55, SNX18, RNF138P1, PLPP1, FST, NDUFS4, LOC100303749, CENPK,
PPWD1, CTAGE15, NLN, ERBIN, TRIM23, TRAPPC13, SGTB, TCAF1, LOC154761, SREK1, ACTBL2, GPBP1, FANK1, LRRC70, C2orf76, SMIM15, ITGA2, KIF2A, PINX1, DIAPH3, HTR1A, RNF180, AURKAP1, MIER3, SETD9,
SLC38A9, PART1, ELOVL7, PAWR, ADAMTS6, IFI30, PIK3R2, KCNN1, ARRDC2, IL12RB1, SNORA68, RPL18A, JAK3, EPHA1-AS1, ZSWIM6, PARP8, NOS1AP, ARL15, MYT1, RAB3GAP2, LOC400736, MAP3K1, KCNG2, INSL3, B3GNT3,
CWC27, DEPDC1B, IPO11, ERCC8, MPV17L2, CCDC124, SLC5A5, MAST3, FCHO1, ITGA1, PRAMEF14, PRAMEF15, PRAMEF9, CHTF18, STEAP3, RAB3A, NDUFAF2, LINC00654, PLPP4, EMB, UPK1A-AS1, ZBTB32, ETV2, UPK1A, COX6B1,
TMEM147, ATP4A, GAPDHS, LOC100506469, RBM42, HAUS5, PROSER3, ARHGAP33, LIN37, PRODH2, HSPB6, U2AF1L4, PSENEN, IGFLR1, CPNE8, PDE4C, DUBR, CDKN2B, LOC284412, WDR87, ZFP30, LOC644554, ZNF607, ZNF781, ZNF540,
ZNF571, ZNF571-AS1, ZNF573, ZNF569, LRFN3, WDR62, POLR2I, TBCB, TYROBP, KMT2B, NPHS1, HCST, COX7A1, ZNF565, ZNF146, HAMP, USF2, SLC8A1-AS1, LSR, ZNF527, ZNF875, EHBP1, FFAR2, DMKN, KRTDAP,
SBSN, GGN, RASGRP4, SPRED3, TSLIG3C, PSMD8, CDKN2B-AS1, IFNL2, IFNL1, ACP7, LINC03122, FBXO17, SARS2, MRPS12, FBXO27, PSG4, DPF1, ZNF793, ZNF570, THAP8, CLIP3, ALKBH6, SDHAF1, ZNF383, NFKBID,
APLP1, KIRREL2, CAPNS1, CAPN12, FAM187B, TTTY22, LOC284344, HPN, FXYD3, ZNF792, FXYD1, LGI4, GRAMD1A, SCN1B, FXYD7, HPN-AS1, SEPTIN9, PPP1R14A, SPINT2, LOC100128682, LGALS4, C19orf33, KCNK6, YIF1B, CATSPERG,
UBXN2A, GMFG, LRFN1, NCCRP1, SYCN, LOC644189, TMEM160, IFNL3, MIR320E, STRN4, FKRP, NBDY, SYNE1, SLC1A5, ZNF850, NFKBIB, CCER2, HNRNPL, RINL, ECH1, SIRT2, ATP1A4, ZC3H4, BAGE, SAE1,
LGALS7B, PSMC4, ZNF546, ZNF780A, ZNF780B, DYRK1B, ZFP36, MIR4530, MED29, PAF1, TIMM50, RPS16, DLL3, SUPT5H, PLEKHG2, LGALS14, LEUTX, ZNF790, CLC, SAMD4B, SYNE4, LGALS16, EID2B, EID2, LGALS17A,
LOC100129935, SELENOV, LGALS13, HPSE2, EIF3K, MEIS3, MIR5196, SCGB2B2, SCGB1B2P, WTIP, FXYD5, LOC400685, ZNF181, ZNF599, ZNF302, KCTD15, MIR641, PAK4, NPAS1, SNAR-E, ARHGAP35, GNG8, PTGIR, DACT3-AS1, DACT3,
PRKD2, AP2S1, RPUSD1, ZNF567, LOC728752, ZNF566, ZNF529, ZNF382, ZNF260, MIR3191, MIR3190, BBC3, INAFM1, GLI2, ZNF790-AS1, FBL, LGALS7, NAPA-AS1, KPTN, NAPA, ZNF585B, ZNF585A, SLC8A2, MAP4K1, ACTN4,
CD22, PDCD2L, LINC00904, ZNF30, UBA2, GPI, GARRE1, RAB3C, SCGB2B3P, FFAR1, SERTAD1, SERTAD3, TTC9B, CCNP, PRX, HIPK4, PLD3, ATAD2B, ZNF541, CCDC9, ZNF345, MAP3K10, ZNF420, C5AR2, C5AR1,
ZNF284, SLC7A10, CEBPA, CEBPA-DT, CEBPG, LRP3, RYR1, AKT2, C19orf47, AGBL4, EHD2, ZNF461, APOE, TOMM40, NECTIN2, BICRA, BCL3, CEACAM16, CEACAM19, MIR4531, ZNF829, BLVRB, FBXO46, MIR642B, MIR642A,
LSM14A, DKFZP434J0226, IGFL2, ZNF225, LOC100379224, ZNF224, ZNF234, ZNF45, ZNF155, ZNF221, ZNF230, ZNF112, ZNF235, GPATCH1, RHPN2, FAAP24, RSPH6A, ZNF222, ZNF223, ZFP82, IGSF23, SHKBP1, TMEM91, EXOSC5, BCKDHA,
B9D2, TGFB1, ZNF750, GIPR, SNRPD2, QPCTL, DMWD, DMPK, ZNF180, ZNF229, ZNF285, CBLC, RELB, APOC4-APOC2, CLASRP, APOC4, PPP1R37, GEMIN7, TRAPPC6A, APOC1P1, APOC1, ZNF296, BCAM, APOC2, BLOC1S3,
EXOC3L2, SNRPA, MIA, RAB4B, MIA-RAB4B, EGLN2, RAB4B-EGLN2, RUMY2, PSG3, PSG8, SIX5, LOC388553, ZNF568, MIR330, EML2-AS1, EML2, GPR4, DHX34, IGFL3, IGFL1, SYMPK, NANOS2, FOXA3, IRF2BP1, MYPOP,
ZNF226, ZNF227, ZNF233, NUDT19, TDRD12, RGS9BP, SLC7A9, LOC100505715, CLPTM1, CHST8, CYP2A13, B3GNT8, AXL, DMAC2, ERICH4, LTBP4, IGFL4, CYP2S1, CYP2B7P, MIR218-1, PVR, CD79A, ARHGEF1, LYPD4, DMRTC2,
RPS19, RABAC1, ATP1A3, PDCD5, CEACAM22P, CEACAM8, LOC400684, ZNF507, DPY19L3, NKPD1, MDGA2, TP63, LINC00662, NOVA2, ACTMAP, NUMBL, COQ8B, FCGR1BP, H2BP1, PDPR, TBCD, GUSBP10, ERCC1, POLR1G, PPM1N,
FOSB, RTN2, PPP1R13L, PNMA8B, PNMA8A, CEACAM21, CEACAM7, CEACAM4, LINC03103, ZNF576, CADM4, SRRM5, ZNF428, ZNF404, CCDC97, HNRNPUL1, PGLYRP1, MIR769, CCDC61, ZNF716, LOC100130849, CEACAM3, ZNF574, GRIK5, CEACAM6,
CEACAM1, ITPKC, ANKRD27, ZNF804B, TSHZ3, LOC100505835, PLEKHF1, POP4, C19orf12, VASP, FKBP9P1, PPP5D1P, CCT6A, SNORA15, PSPH, CEACAM5, CCDC8, ETHE1, ZNF575, PHLDB3, LYPD3, SMG9, KCNN4, IRGC, PLAUR,
LYPD5, IRGQ, PINLYP, ZNF283, PEPD, CYP2G1P, UQCRFS1, LINC00906, CEACAM20, GSK3A, ERF, ZNF526, CXCL17, SPTBN4, CHCHD2, NUPR2, PHKG1, SUMF2, ZNF713, MRPS17, ZNF536, PPP5C, MARK4, CKM, CLEC18B,
DONSON, SON, GRIK2, EPHA3, MIR4323, LOC100505622, DEDD2, PCAT19, URI1, PRG1, TEX101, DKFZp434L192, ZNF479, HIF3A, MAG, CRYZL1, GART, VSTM2B, ATP5PO, SLC5A3, SPDYE1, CYP2F1, POLR2J4, C7orf25, MRPL32,
PSMA2, URGCP, MRPS24, UBE2D4, URGCP-MRPS24, MIR3943, BLVRA, LOC100506895, RASA4CP, MRPS6, CYP2B6, LINC00957, OGDH, AEBP1, POLD2, PGAM2, YKT6, DBNL, MIR4649, MYL7, GCK, POLM, TMED4, DDX56, LIPE,
CNFN, TMEM145, INHBA, VOPP1, SEPTIN14, TTTY11, LOC650226, OPA3, NIPSNAP2, LINC01446, PPIA, MIR4657, H2AZ2, LINC00310, HPVC1, XRCC1, CAMK2B, NUDCD3, SMIM11, KCNE2, POU2F2, IL10RB-DT, CEP89, IL10RB, DNAJC28,
LINC00649, CDC14C, MIR3654, NPC1L1, IFNAR2, MIR4696, LIPT2, LINC01548, GSTM1, CIC, PAFAH1B3, PRR19, STAG3L4, PDE4B, NCKAP5, IFNAR1, FAM74A4, EGFR-AS1, SEC61G, CCT6A3P, YWHAEP1, TPBGL, MIR326, SNORD15B, KLHL35,
RPS3, SNORD15A, ATP5MJ, PMS2P4, CD177, SNHG15, SNORA9, MYO1G, PURB, ZMIZ2, NACAD, SNORA5C, SNORA5A, SNORA5B, RNY5, SEPTIN7P2, IGFBP3, IGFBP1, ADCY1, RAMP3, FASTKD4, HUS1, SUN3, C7orf57, UPP1,
COA1, OR2AT4, KCNE3, POLD3, SLCO2B1, SBDSP1, SPDYE7P, PKD1L1-AS1, MEGF8, SNORA22, CCT6A2P, DNAJB13, UCP2, UCP3, COA4, MRPL48, INHBA-AS1, TMEM50B, ZNF273, ERV3-1, ZNF117, VSTM2A, VSTM2A-OT1, LOC641746, ZNF680,
ZNF107, POM121L12, RNF169, SERPINH1, ARRB1, GDPD5, MOGAT2, OLIG1, ADCY9, CCM2, ADCK2, NDUFB2, NDUFB2-AS1, GUSB, VKORC1L1, IFNGR2, MKRN1, QTGAL, DHFR2, LINC00174, P4HA3, PGM2L1, LINC02902, LINC00525, CHRDL2,
SPCS2, PLEKHB1, PCLO, TMEM248, SBDS, ZNF735, ZNF736, ZNF138, LINC01005, MIR3914-2, MIR3914-1, NCF1B, GTF2IRD2P1, LOC283214, KDM7A-DT, DGAT2, OLIG2, MAP6, CLIC6, LOC493754, ZBTB11-AS1, PDCL3P4, TRMT10C, ARB2BP, PCNP,
ZBTB11, GTF2IRD1P1, RABGEF1, LINC00689, KCTD21, DDC-AS1, DENND2A, KCTD14, WDR88, THAP12, KDM7A, CASC15, ASL, CRCP, NSUN3, NEU3, STX19, NSUN5, TRIM50, FZD9, FKBP6, PPME1, LANCL2, CLNS1A, PAAF1,
MRPS33, OR5H1, OR5H14, OR5AC2, RIOX2, EGFR, GNAT3, OMP, CTAGE6, C2CD3, WNT11, ZNF727, XRRA1, PAXBP1-AS1, EPCIP, LINC00160, SLC37A3, KCTD7, AAMDC, INTS4, CEP97, RPL24, OR5H15, RBMY1A3P, RNY4,
SYNJ1, THRSP, CFAP298, OR5H2, OR5H6, IMPG2, KLC3, GDPD4, NDUFC2, ALG8, NDUFC2-KCTD14, PRSS37, INTS4P2, AQP11, CLEC2L, KLRG2, FMC1, SSBP1, RSF1, DENND11, WEE2, WEE2-AS1, FMC1-LUC7L2, LUC7L2, LOC100129148,
OR5K4, OR5K1, SENP7, OR5K2, GPR15, CLDND1, GABRR3, SEMA3C, GNAI1, ST3GAL6-AS1, B3GNT6, ST3GAL6, MIR4468, IFT56, ZC3HAV1L, TMEM213, PAXBP1, EPCIP-AS1, ZC3HAV1, TRIM24, LINC00159, RAB6A, FIGNL1, PKD1L1, TCP10L,
MOB1B, URB1-DT, SNORA80A, RAB19, LINC00879, VWC2, EVA1C, BAZ1B, ARL13B, AKR1D1, NXPE3, LRP1B, CPOX, OR9A4, TAS2R5, TAS2R4, TAS2R3, CLEC5A, PODXL, AGK, SOFU1, KEL, TRPV5, EPHB6, MIS18A,
ARL6, LOC100287704, TSKU, BAGE4, BAGE3, BAGE2, MYO7A, OR5K3, CRYBG3, CAPN5, EMSY, OR6V1, OR6W1P, OR9A2, POM121, KIAA1549, CDC50CP, SVOPL, CD36, GUCY2EP, TNS3, ITSN1, CNTNAP5, TFG, PROS1,
LOC441242, HMGN1, TAS2R38, UBN2, ZNF733P, TRPV6, BRWD1-AS1, URB1, MRAP, RCAN1, FCGBP, UVRAG, LRRC32, GAB2, CBR1, SETD4, LOC100130880, MIR802, CREB3L2, ATP6V0A4, TBC1D23, CBR3, MIR490, LINC01426, LUZP6,
MTPN, CHAF1B, USP35, MOXD2P, LINC00636, MORC3, SOD1, NFKBIZ, SCAF4, TOMM70, LNP1, EMBP1, TMEM45A, AKR1B1, TPST1, SPMIP7, ZPBP, SH3BGR, NARS2, PAK1, LMTK1, TTTY19, TTTY18, ZNF92, HIPK2,
PARP12, MIR3147
